Organism: Rattus norvegicus
Source: Rat Genome Database disease ontology annotations
Evidence codes: ISO sequence orthology

Genes annotated directly (3):
- Aqp9 (aquaporin 9): ISO from CTD PMID:29566083
- Il17a (interleukin 17A): ISO from CTD PMID:31351185
- Ins2 (insulin 2): ISO from CTD PMID:26364587

Disease: MPTP Poisoning
A condition caused by the neurotoxin MPTP which causes selective destruction of nigrostriatal dopaminergic neurons. Clinical features include irreversible parkinsonian signs including rigidity and bradykinesia (PARKINSON DISEASE, SECONDARY). MPTP toxicity is also used as an animal model for the study of PARKINSON DISEASE. (Adams et al., Principles of Neurology, 6th ed, p1072; Neurology 1986 Feb;36(2):250-8)
Identifier: DOID:9006854
Synonyms: MPTP Induced Degeneration of the Striatum; MPTP Induced Parkinsonism; MPTP Neurotoxicity Syndrome; MPTP Neurotoxicity Syndromes; Poisoning, 1-Methyl-4-phenyl-1,2,3,6-tetrahydropyridine
Parent terms: is a secondary Parkinson disease; is a toxic encephalopathy
